Organism: Homo sapiens
Source: MSigDB 2026.2.Hs, GO molecular function

Members (39):
BAK1, C5, C6, C7, C8A, C8B, C8G, C9, GJA1, GJA10, GJA3, GJA4, GJA5, GJA8, GJA9, GJB1, GJB2, GJB3, GJB4, GJB5, GJB6, GJB7, GJC1, GJC2, GJC3,
GJD2, GJD3, GJD4, GJE1, GSDMA, GSDMB, GSDMC, GSDMD, GSDME, MPEG1, PANX1, PANX2, PANX3, PRF1

Set: GOMF_WIDE_PORE_CHANNEL_ACTIVITY
wide pore channel activity
Exact source: GO:0022829
